# ZNF581 (zinc finger protein 581)

Organism: Homo sapiens
Source: ChEA3 tissue library, brain
Content: genes co-expressed with the factor in samples of this tissue

Co-expressed genes (300):
RP11-12K11.1, RPL18A, RPL8, RPL29, MDK, RPS3, NPM1, TRIAP1P1, RCC2P7, RPL23A, RP11-510N19.2, RP11-401E14.3, RPL18, RPL14, RPL19, RP11-403N16.5, EEF1B2, RPS5, GGT4P, RPLP0, SUMO2, RPL32, CNN2, RPL30, RPL23,
RPS25, PPP4C, RPL15, RPL12, BTF3, SNRPB, RPL35, CCT4, RPL27, NACA, MIF, RPL35A, RPS15, LSP1P2, HNRNPA1, FGF21, RPS16, RPS10, SPANXN4, RPL10A, EIF3F, RPS17, RPS13, SALL4, PRMT1,
NR6A1, CCT6A, PVRIG2P, KRT18P67, TKT, SLC25A5, CRABP2, RPL5, RPS20, PABPC1, RPS19, NECTIN2, RPS23, RPL31, PGLS, ATP5MC2, RICTOR, SNRPFP1, RPL36, RPL10, RPS4X, RPL11, RPL3P2, RPS14, EIF3M,
AHCY, RACK1, SNRPD2, SEC61B, IMPDH2, EEF1A1, RTRAF, NAP1L1, CDC20, HSPD1, RPL17, SLC25A6, APRT, SLC25A3, TUBG1P, GSTP1, CCNG1, MFAP2, RPL21, RPS18, SHMT2, RPS8, SERBP1, ZNF90, ACTG1P11,
ACTG1P2, RPLP2, KRT18P61, EIF3H, MRPS2, CSNK2B, RPL24, ISYNA1, RPL26, EIF4EBP1, RPL13A, RPLP1, RPS27, RPL3, RSL1D1, NACA4P, RPS11, RPL28, H3-3A, TCEA1, SERF2, NME2, RPL37, PDLIM7, IGF2BP1,
TOMM22, SSR4, LSM7, YBX1, GNG5, TUFM, PDIA4, HSPE1P20, RP11-85G20.2, RP11-778D9.9, ZFP36L1, EIF2S3, CUTA, EIF4A1, PCBP1, PHB2, CCNK, KDELR1, SKIDA1, HDAC2, CLIC1, PARD6B, RP1-253B10.1, RPL17-C18orf32, SDK2,
RPSA, CDV3, TMEM69, NAP1L1P1, PSMD8, RPL7A, LIN28B, PRTG, RPL38, RPS29, ID3, RPL13, MARVELD2, RAN, RPS2, RPS28, ERP29, NOP53, MYL12A, LRRC75A, UBA52, UBXN1, MRPL37, CASP3P1, RPS15A,
PSMB6, DDOST, AC018738.2, PTBP1, STOML2, TSLIG3A, SNRPA, RP5-994D16.11, PSMB4, HINT1, FAM110A, RPL9P8, COMMD6, SNRPC, UBE2I, RPS6, PHGDH, ILF3, MTND4P24, SF3B6, KCNG1, LAPTM4B, RP11-318I4.2, DEK, JPT1,
SELENOH, RP11-621K7.1, PCBP2, RP11-63K6.1, ANP32B, RPS21, EIF4EP2, TNNT1, POR, FAU, COMP, LIN28A, XXBAC-B444P24.10, RP11-36C20.1, AC008132.14, ENO1, RPL5P12, MACROH2A2, RPL31P49, ETFA, JPT2, RPS28P7, MCRIP1, GATC, PRDX4,
RPS20P4, RNASEK-C17orf49, RPS12P5, U2AF1L4, BRI3, TMEM258, AC079834.1, WDR18, RPS7, PSAT1P4, DAP, GPC3, RPL41, PPP1CA, CENPH, PFN1, RP11-302I18.1, NONO, AGBL5, PPP1R14B, EIF3G, MIEN1, PSMA7, TOMM6, RPL3P4,
PGD, HSPE1P3, PHB1, CCNHP1, MRPL15, RPL36AL, RPL4, ARID1A, TMEM14C, SAE1, RPS26, PAFAH1B3, HSPD1P2, SRP9, CICP4, NDUFB11, UBL5, EIF3CL, CTB-63M22.1, TIMM8B, EIF3L, PSAT1, COX7C, PIMREG, RP11-510M2.7,
RPL22, RP11-371A22.1, AC005336.5, C8orf88, EIF3E, RPL37A, SLC1A5, COXFA4P2, NSA2, HMGA1, CD24, SLC25A1, AGTRAP, RPS16P9, ANAPC11, GTF2A2, RP11-290O12.1, TRAV18, C11orf98P1, UQCC3, TOP3BP1, ZNF226, HNRNPM, ESPL1, RNF122
